Organism: Homo sapiens
Source: Enrichr library Rummagene transcription factors
Set type: gene sets mined from supplementary tables of open-access papers
Resource: https://rummagene.com/

Genes (686):
AASDH, ABCB5, ABHD13, ABHD2, ACOT7, ACSL3, ACTN4, ADD3, ADGRF1, ADGRG6, ADORA2B, ADSL, AGTRAP, AHNAK, ALAS1, ALDH7A1, ALKBH8, AMOT, ANKRD10, ANKRD54, ANKRD6, ANPEP, APIP, APOC1, ARG2,
ARHGAP12, ARHGAP32, ARHGAP5, ARL13B, ARL2, ART3, ASB9, ASPHD1, ASRGL1, ATF4, ATM, ATOH8, B3GAT1, B3GAT3, BBLN, BCCIP, BET1, BID, BIN3, BTBD3, BTF3, C1QBP, CACNG8, CAMK4, CAMTA1,
CAPG, CARD19, CAT, CBS, CBX5, CCDC169-SOHLH2, CCDC25, CCDC51, CCDC71, CCNO, CD109, CD22, CD70, CD74, CD96, CDC25B, CDK11A, CDK11B, CDK5, CEMIP, CEMIP2, CENPH, CEP57, CEP63, CFAP68,
CHCHD2, CHCHD2P9, CHD4, CHD6, CIAPIN1, CISD3, CLDN4, CLIP4, CLK3, CLPX, CNPY4, COASY, COLEC11, COMT, COPS5, COQ9, COX10, COX17, COX7A2, COX7A2P2, COX7B2, CPB2, CPN1, CPSF3, CRBN,
CREM, CSGALNACT1, CSPG4, CTBP1, CTDNEP1, CTNNBIP1, CUEDC2, CYRIB, DBT, DCBLD2, DCPS, DDIT4, DEPDC1B, DHPS, DHRS3, DHX33, DHX35, DLK2, DLL3, DMAC2, DMKN, DNAJC18, DNM1, DOC2A, DPAGT1,
DTX1, DUSP4, DUSP6, DYNLT3, DZIP1, EAPP, ECE2, EFNA1, EFNB3, EHBP1, EHD3, EIF1AD, EIF2A, EIF2B2, EIF2B5, EIF3H, EIF3L, EIF3M, EIF4A1, EIF5A, EIF5AL1, ELF1, ELMO1, EMB, EME1,
EMP2, EPHB4, ERBB3, ERCC1, ETFB, ETV4, ETV5, EXOSC3, EXOSC5, EXOSC7, FADS1, FAIM, FAM78A, FARSA, FBXO17, FBXO22, FBXO32, FBXO4, FBXO7, FCER1G, FCGR2A, FCGR2B, FCGR2C, FGFRL1, FIBP,
FKBP11, FLRT3, FMNL2, FOSB, FRA10AC1, FRMD4A, FRMD4B, FRMD8, FRMD8P1, FSCN1, FSD1, FST, FUZ, FXYD3, FYRD1, G6PC3, GABARAPL1, GABARAPL3, GANAB, GAPDHS, GAS7, GDAP2, GDF15, GFPT2, GGPS1,
GMPS, GNE, GNPDA1, GOSR1, GOT1, GPC6, GPR153, GRAMD1B, GRPEL2, GTPBP3, GTSF1, H1-3, HAGHL, HAPLN1, HAUS4, HAUS6, HDAC5, HEY1, HIF1AN, HINT2, HIP1, HIVEP3, HLA-DRA, HLA-DRB1, HLA-DRB3,
HLA-DRB4, HLA-DRB5, HMBS, HMGA1, HMMR, HNRNPA1, HNRNPA1L2, HNRNPA1L3, HNRNPA2B1, HOXB7, HOXC8, HRCT1, HTR2B, HTRA1, IBTK, ICA1, IDE, IDH1, IER3, IFT20, IGF1R, IGF2BP2, IGFBP2, IL24, IMMP2L,
INHBA, IRS2, ISG20, ITGA10, ITGA7, ITGB4, JAGN1, KAT5, KAZALD1, KCNN4, KDELR3, KDR, KHDRBS3, KIAA0040, KIF6, KIF9, KLF5, KLRG1, KRT14, KRT27, KRT8, LAP3, LBX2, LEMD1, LEO1,
LGALS1, LMCD1, LOXL4, LPL, LRATD2, LRRC34, LRRC58, LRRFIP2, LTV1, LY6E, LYRM7, LYZ, LZTS2, MACROD1, MAGEA10, MAGEA11, MAGEA3, MAGEA4, MAGEA6, MAGEA8, MAGEA9, MAGEA9B, MANSC1, MAP3K11, MAPDA,
MARF1, MBTPS2, MCOLN3, MDH2, MDN1, MED11, MED28, MED30, MELTF, MEOX2, METTL27, METTL2A, METTL2B, MEX3A, MFAP2, MIA, MID1IP1, MIIP, MINPP1, MLLT6, MOCOS, MORF4L1, MORN4, MOSMO, MPDU1,
MPG, MPI, MPV17, MRPL10, MRPL16, MRPL35, MRPS22, MRPS26, MRPS27, MRPS28, MRPS30, MT1X, MT2A, MTAP, MTERF1, MTHFS, MTMR2, MYO19, MYSM1, MZT2A, MZT2B, NAA38, NBEAL1, NBR1, NCOA7,
NDE1, NDEL1, NDUFAF2, NDUFAF4, NEDD4L, NES, NFKB1, NFKB2, NFKBIZ, NHERF2, NHP2, NIPSNAP1, NLGN4X, NLGN4Y, NMB, NMD3, NME1-NME2, NME2, NME2P1, NOB1, NPAS2, NPM1, NR1H3, NR2F6, NRP2,
NSMCE1, NTM, NUB1, NUBP1, NUDCD2, NUDT21, NUDT5, OAF, OAS1, OLFML3, OMA1, ORAI3, ORC3, ORC5, OSBPL10, OTUB1, OTUD6B, OXA1L, P3H4, PACSIN3, PAIP1, PAN2, PARK7, PCBP4, PCGF2,
PCOLCE, PDCD11, PDCD4, PDP1, PDZD2, PELP1, PERP, PFN1, PGGHG, PGLS, PHF3, PHGDH, PHLDA1, PHLDA2, PIGP, PIMREG, PIR, PMP22, PMPCB, POLDIP2, POLR2C, POLR2H, POM121, POM121B, POM121C,
POU3F2, PPCDC, PPFIBP1, PPM1F, PPM1N, PPP1R9A, PPP4C, PPP5C, PPT2, PRB1, PRB2, PRB3, PRB4, PRDX5, PREX1, PRH1, PRH2, PRKAG1, PRKAR1B, PRKCZ, PRKDC, PRPF19, PRRX1, PSAT1, PSMA4,
PSMB7, PSMD6, PSMD7, PSME3IP1, PSMG4, PTGES, PTP4A3, PTPRH, PUM3, PYCR2, PYM1, PYROXD2, RAB17, RAB1B, RAB1C, RAB4B, RABEP1, RAD23A, RANGRF, RARS2, RASGRF1, RB1CC1, RDH5, RFESD, RFT1,
RHOC, RHOF, RILPL2, RLBP1, RNASEH2B, ROPN1, ROPN1B, RP9, RPL18A, RPL19, RPL23A, RPL26, RPL26L1, RPL27, RPL3, RPL30, RPL37A, RPL37AP8, RPL4, RPLP0, RPLP0P6, RPLP1, RPP25, RPS14, RPS16,
RPS23, RPS24, RPS25, RPS29, RPS3, RPS4X, RPS6, RPS6KA3, RPS7, RSL1D1, RTKN, RUMY1, RUMY2, RUMY3, RUMY4, RUSF1, RUVBL1, RYBP, S100A1, S100A13, S100A3, S100A4, S100A6, SALL1, SARS2,
SAV1, SCAMP1, SCD, SCFD2, SCO1, SCYL1, SDC3, SDR39U1, SEC11A, SELENOH, SEMA6B, SERPINE2, SEZ6L2, SFT2D1, SH3BP1, SH3KBP1, SH3PXD2A, SHISA2, SHISA4, SHMT1, SHQ1, SLC12A2, SLC16A5, SLC17A9, SLC25A26,
SLC26A2, SLC39A11, SLC43A3, SLC48A1, SLC67A1, SLC75A1, SLC7A11, SLCO4A1, SLTM, SMARCA4, SMOX, SNAPC2, SNCG, SNRPN, SNUPN, SNURF, SNX10, SOBP, SOHLH2, SORBS3, SOX10, SOX5, SPACA9, SPAG7, SPATA13,
SPATA20, SPATA6, SPESP1, SPRY1, SPRY2, SRPRA, SRSF7, SSH1, SSRP1, ST3GAL4, ST3GAL6, ST6GAL1, ST8SIA1, STIM2, STK10, STN1, STX3, SULT2B1, SV2A, SYT14, TATDN3, TBCA, TBL1X, TBL1Y, TCEA2,
TCF7L2, TDRKH, TFF2, TGFA, TGIF2, THG1L, THOC7, TIMM10, TIMP1, TINAGL1, TIRAP, TMED3, TMEM101, TMEM128, TMEM161B, TMEM216, TMEM53, TMEM60, TMF1, TMX2, TMX4, TNFRSF19, TNNT1, TOP3B, TP53,
TRA2B, TRAF3IP2, TRAF7, TRAPPC4, TRIM16, TRIM16L, TRIM33, TRMT112, TRMT6, TRNP1, TRPM7, TRPT1, TRPV4, TSHZ2, TST, TTC9C, TXNDC17, TYSND1, TYW1, TYW1B, TYW3, UBAC2, UBE2L6, UBE2S, UBL7,
UBXN1, UNC119, UPP1, UQCC6, USE1, USF2, USP11, USP8, UTP4, VASH1, VGF, WBP2, WDR55, WDR72, WDR73, WDR74, WIPF1, WNK4, WWTR1, XTBD1, YIPF6, ZBED3, ZBTB38, ZBTB44, ZC3H13,
ZC3HC1, ZFP91, ZKSCAN1, ZNF609, ZNF697, ZNF706, ZNG1A, ZNG1B, ZNG1C, ZNG1E, ZNG1F

Set: PMC9314667-Table 1.xlsx-Regulons-ETV4 ETV4
Study: PMC9314667
